beta-catenin-TCF complex
Danio rerio, Gene Ontology annotations

A protein complex that contains beta-catenin and a member of the T-cell factor (TCF)/lymphoid enhancer binding factor (LEF) family of transcription factors.

Identifier: GO:1990907
Parent terms: is a RNA polymerase II transcription regulator complex
Aspect: cellular component
Evidence codes: IBA biological aspect of ancestor; IPI physical interaction

Genes annotated directly (1):
- hif1al (hypoxia inducible factor 1 subunit alpha, like): part of, IPI with tcf4, lef1 PMID:26765566

Genes annotated directly: part of, IBA (4):
- bcl9l (bcl9 like)
- pygo2 (pygopus homolog 2 (Drosophila))
- tcf7l1a (transcription factor 7 like 1a)
- tcf7l1b (transcription factor 7 like 1b)
